Organism: Rattus norvegicus
Source: miEAA, miRTarBase mature

microRNAs (1):
- rno-miR-450a-5p

microRNA set: Wisp2
